Gene list: Vaso-Occlusive Crisis
Species: Homo sapiens
Database: Harmonizome dataset DisGeNET Gene-Disease Associations
Description: disease cluster belonging to disease group hematological (Genetic Association Database)
Link: https://www.disgenet.org/browser/0/1/0/C0750151
Set type: disease
Association: gene-disease associations curated from genetic association studies
Measurement: genetic association by data aggregation from genome-wide association and other genetic association studies

Genes (29):
ACCS ACSS2 ADAMTS13 CRISP2 CRP CX3CL1 CXCL1 CXCR2 EDN1 GSTM1 HLA-DRB1 HMOX1 ITGA2B LGALS3 MTHFR OR10A4 PGF PLA2G15 PRSS55 RBM45 SELE SELL SELP SOD2 SPZ1
TERT THBS1 THBS2 VWF
